microRNA set: CHAF1A
Species: Homo sapiens
Database: miEAA, NPInter mature

microRNAs (39):
hsa-miR-373-3p hsa-miR-17-3p hsa-miR-520e-3p hsa-miR-302c-3p hsa-miR-520g-3p hsa-miR-519d-3p hsa-miR-372-3p hsa-miR-302b-3p hsa-miR-338-3p hsa-miR-155-3p hsa-miR-3150a-3p hsa-miR-20a-3p hsa-miR-302a-3p hsa-miR-520h hsa-miR-520d-3p hsa-miR-520a-3p hsa-miR-1286 hsa-miR-7-2-3p hsa-miR-26b-3p hsa-miR-1197 hsa-miR-491-3p hsa-miR-526b-3p hsa-miR-1289 hsa-miR-1283 hsa-miR-7-1-3p
hsa-miR-106b-3p hsa-miR-26a-2-3p hsa-miR-337-3p hsa-miR-520b-3p hsa-miR-1297 hsa-miR-4465 hsa-miR-302d-3p hsa-miR-520c-3p hsa-miR-302e hsa-miR-106a-3p hsa-miR-431-3p hsa-miR-93-3p hsa-miR-524-3p hsa-miR-20b-3p
